# PMC2927928 F3

Organism: Homo sapiens
Source: Enrichr library PFOCR Pathways 2023
Set type: genes read from a pathway figure of a published paper
Resource: https://pfocr.wikipathways.org/

Genes (9):
- AFP (alpha fetoprotein)
- ALB (albumin)
- FGF10 (fibroblast growth factor 10)
- FGF2 (fibroblast growth factor 2)
- FOXA2 (forkhead box A2)
- NKX6-1 (NK6 homeobox 1)
- PDX1 (pancreatic and duodenal homeobox 1)
- PTF1A (pancreas associated transcription factor 1a)
- SOX9 (SRY-box transcription factor 9)

Study: PMC2927928
